negative regulation of smooth muscle contraction
Caenorhabditis elegans, Gene Ontology annotations

Any process that stops, prevents, or reduces the frequency, rate or extent of smooth muscle contraction.

Identifier: GO:0045986
Synonyms: down regulation of smooth muscle contraction; down-regulation of smooth muscle contraction; downregulation of smooth muscle contraction
Parent terms: is a regulation of smooth muscle contraction; is a negative regulation of muscle contraction
Regulates: negatively regulates smooth muscle contraction
Aspect: biological process
Evidence codes: IMP mutant phenotype

Genes annotated directly (1):
- spv-1 (F-BAR domain-containing protein;Spermathecal Physiology Variant): involved in, IMP (occurs in spermatheca) PMID:25532891
